# large ribosomal subunit

Organism: Aspergillus nidulans FGSC A4
Source: Gene Ontology annotations
Aspect: cellular component
Evidence codes: IBA biological aspect of ancestor; IEA electronic annotation

The larger of the two subunits of a ribosome. Two sites on the ribosomal large subunit are involved in translation, namely the aminoacyl site (A site) and peptidyl site (P site).

Genes annotated directly (1):
- ANIA_04652 (mitochondrial 54S ribosomal protein uL22m): part of, IBA; IEA

Genes annotated directly: part of, IEA (8):
ANIA_00570, ANIA_01095, ANIA_01122, ANIA_01393, ANIA_06146, ANIA_10416, rpl16a, rpl17

Further genes annotated to more specific terms (66):
ANIA_04522, ANIA_08856, ANIA_09465, ANIA_06376, ANIA_04475, ANIA_01348, ANIA_02949, ANIA_03458, ANIA_07003, ANIA_05520, ANIA_07107, ANIA_01636, AN4452-2, ANIA_10740, ANIA_07354, ANIA_04222, ANIA_01013, ANIA_00116, ANIA_09469, ANIA_02275, ANIA_10922, ANIA_05800, ANIA_02980, ANIA_06083, ANIA_00445,
ANIA_06500, mrpl4, ANIA_06904, ANIA_00262, ANIA_00123, ANIA_06843, ANIA_08256, ANIA_11230, ANIA_08225, ANIA_02263, ANIA_06629, ANIA_02268, ANIA_03635, ANIA_06082, aspf8, ANIA_08794, ANIA_01166, ANIA_04802, ANIA_02301, ANIA_00433, ANIA_10681, ANIA_00476, ANIA_11419, ANIA_01770, ANIA_01970,
ANIA_04308, rpL3, rpl37, ANIA_00278, ANIA_06181, ANIA_08704, ANIA_03595, ANIA_08176, rpp1, ANIA_03649, ANIA_02906, ANIA_04494, ANIA_06302, ANIA_02057, ANIA_02734, ANIA_01228

Identifier: GO:0015934
Synonyms: ribosomal large subunit
Parent terms: is a ribosomal subunit
Child terms with annotated genes: organellar large ribosomal subunit (30); cytosolic large ribosomal subunit (44)
